# exocyst

Organism: Rattus norvegicus
Source: Gene Ontology annotations
Aspect: cellular component
Evidence codes: IBA biological aspect of ancestor; IDA direct assay; IEA electronic annotation; ISO sequence orthology; ISS sequence or structural similarity; TAS traceable author statement

A vesicle tethering complex peripherally associated with the plasma membrane that determines where vesicles dock and fuse. At least eight complex components are conserved between yeast and mammals.

Genes annotated directly (14):
- Exoc1 (exocyst complex component 1): part of, IEA
- Exoc2 (exocyst complex component 2): part of, IDA PMID:9405631; IEA; IBA; ISO
- Exoc3l1 (exocyst complex component 3-like 1): part of, IEA; ISO
- Exoc3l4 (exocyst complex component 3-like 4): part of, IEA
- Exoc4 (exocyst complex component 4): part of, TAS PMID:12738960; IEA; IBA
- Exoc5 (exocyst complex component 5): part of, IBA
- Exoc6 (exocyst complex component 6): part of, IBA
- Exoc8 (exocyst complex component 8): part of, IDA PMID:9405631; IEA; IBA; ISO
- Grip1 (glutamate receptor interacting protein 1): part of, IDA PMID:26109571
- Myrip (myosin VIIA and Rab interacting protein): part of, ISO
- Rab10 (RAB10, member RAS oncogene family): colocalizes with, ISS | part of, ISO
- Septin2 (septin 2): part of, IDA PMID:12544826
- Sh3bp1 (SH3-domain binding protein 1): colocalizes with, ISS | part of, ISO
- Washc1 (WASH complex subunit 1): part of, ISO

Genes annotated directly: part of, IEA; IBA (4):
- Exoc3 (exocyst complex component 3)
- Exoc3l2 (exocyst complex component 3-like 2)
- Exoc7 (exocyst complex component 7)
- Tnfaip2 (TNF alpha induced protein 2)

Identifier: GO:0000145
Synonyms: exocyst complex; Sec6/8 complex
Parent terms: is a vesicle tethering complex; part of cell cortex
